Organism: Mus musculus
Source: Institute of Bioinformatics, Enrichment Map gene sets
Note: members projected from human orthologs

Genes (14):
Jun, Lta, Ltb, Ltbr, Nfkb1, Nfkb2, Nfkbia, Rela, Relb, Tnfrsf1a, Tnfrsf1b, Traf2, Traf3, Traf5

Pathway: TNFSF3
